Organism: Mus musculus
Source: miEAA, TransmiR Transcription factors precursor

microRNAs (1):
mmu-mir-6236

microRNA set: Brd9
